Organism: Homo sapiens
Source: miEAA, miRWalk GO mature

microRNAs (55):
- hsa-let-7b-5p
- hsa-let-7d
- hsa-let-7e-5p
- hsa-let-7g
- hsa-let-7i
- hsa-miR-1-3p
- hsa-miR-106a-5p
- hsa-miR-10a-5p
- hsa-miR-1229-3p
- hsa-miR-124-3p
- hsa-miR-1260b
- hsa-miR-141-3p
- hsa-miR-145-5p
- hsa-miR-149-5p
- hsa-miR-151a-5p
- hsa-miR-155-5p
- hsa-miR-15b-5p
- hsa-miR-16-5p
- hsa-miR-17-5p
- hsa-miR-185-5p
- hsa-miR-186-5p
- hsa-miR-193b-3p
- hsa-miR-197-3p
- hsa-miR-20a-5p
- hsa-miR-21-5p
- hsa-miR-221-3p
- hsa-miR-23b-3p
- hsa-miR-23b-5p
- hsa-miR-24-3p
- hsa-miR-25-3p
- hsa-miR-26b-5p
- hsa-miR-320a-3p
- hsa-miR-331-3p
- hsa-miR-34a-5p
- hsa-miR-361-5p
- hsa-miR-375-3p
- hsa-miR-378a-3p
- hsa-miR-378a-5p
- hsa-miR-421
- hsa-miR-423-3p
- hsa-miR-424-5p
- hsa-miR-455-3p
- hsa-miR-484
- hsa-miR-505-5p
- hsa-miR-615-3p
- hsa-miR-7-5p
- hsa-miR-744-5p
- hsa-miR-769-3p
- hsa-miR-769-5p
- hsa-miR-92a-3p
- hsa-miR-93-3p
- hsa-miR-93-5p
- hsa-miR-935
- hsa-miR-941
- hsa-miR-96-5p

microRNA set: GO0016281 eukaryotic translation initiation factor 4f complex
